Organism: Homo sapiens
Source: Harmonizome dataset CTD Gene-Chemical Interactions
Set type: chemical
Association: gene-chemical associations by manual literature curation
Measurement: association by literature curation

Genes (27):
SYP, IFNG, BDNF, MAPK3, CASP7, TSHB, SRC, AHR, CD86, CASP3, CCL17, CTTN, ACHE, CYP1A1, GAP43, CYP17A1, CAMK2A, NR1I2, CYP1A2, CHRNB2, CHRNA4, APP, CCL22, CCL5, MAPK1,
IL4, NR1I3

Gene list: decabromobiphenyl ether
Link: http://ctdbase.org/detail.go?type=chem&acc=C010902
